dehydrated hereditary stomatocytosis 1
Homo sapiens, Rat Genome Database disease ontology annotations

A dehydrated hereditary stomatocytosis that has material basis in heterozygous mutation in the PIEZO1 gene on chromosome 16q24.3.

Identifier: DOID:0111576
Synonyms: dehydrated hereditary stomatocytosis 1 with or without pseudohyperkalemia and/or perinatal edema; Dehydrated Hereditary Stomatocytosis, Pseudohyperkalemia, and Perinatal Edema; DEHYDRATED HEREDITARY STOMATOCYTOSIS WITH OR WITHOUT PSEUDOHYPERKALEMIA AND/OR PERINATAL EDEMA; dehydrated hereditary stomatocytosis with or without pseudohyperkalemia and-or perinatal edema hemophagocytic lymphohistiocytosis; DHS1; familial pseudohyperkalemia 1, due to red cell leak
Parent terms: is a autosomal dominant disease; is a dehydrated hereditary stomatocytosis; is a Hyperkalemia; is a Hydrops Fetalis
Evidence codes: EXP inferred from experiment; IAGP association of genotype and phenotype; ISS sequence or structural similarity

Genes annotated directly (1):
- PIEZO1 (piezo type mechanosensitive ion channel component 1 (Er blood group)): EXP from CTD; IAGP from OMIM; IAGP from ClinVar PMID:25741868; 1 more
